Gene set: TG(22:1(13Z)/18:1(11Z)/18:4(6Z,9Z,12Z,15Z))
Species: Homo sapiens
Database: Harmonizome dataset HMDB Metabolites of Enzymes
Link: http://www.hmdb.ca/metabolites/HMDB51572
Set type: metabolite
Association: protein-metabolite associations by manual literature curation
Measurement: association by literature curation

Genes (34):
APOA1, APOA4, APOA5, APOB, APOC3, APOE, CD36, CEL, CES1, CETP, CPT1A, CPT1B, CPT2, DGAT1, DGAT2, LIPA, LIPC, LIPE, LIPF, LIPG, LPL, MGLL, MOGAT1, MOGAT2, MOGAT3,
MTTP, P4HB, PLB1, PNLIP, PNLIPRP1, PNLIPRP2, PNPLA3, PNPLA4, SLC27A1
